Compound: Carglumic acid
Species: Homo sapiens
Database: DSigDB
Evidence: approved drug, PubChem bioassay activity

Targets (1):
- CPS1 (carbamoyl-phosphate synthase 1)
